positive regulation of interleukin-12 production
Canis lupus familiaris, Gene Ontology annotations

Any process that activates or increases the frequency, rate, or extent of interleukin-12 production.

Identifier: GO:0032735
Synonyms: positive regulation of IL-12 production; up regulation of interleukin-12 production; up-regulation of interleukin-12 production; upregulation of interleukin-12 production
Parent terms: is a positive regulation of cytokine production; is a regulation of interleukin-12 production
Regulates: positively regulates interleukin-12 production
Aspect: biological process
Evidence codes: IEA electronic annotation; ISS sequence or structural similarity

Genes annotated directly (1):
- LEP (leptin): involved in, IEA; ISS

Genes annotated directly: involved in, IEA (14):
CD40LG, TLR3, CCR7, IL12B, SYK, TLR4, PLCG2, ISL1, TLR9, IL23R, IL23A, HMGB1, IL16, IFNG
